NFYB (part 3 of 3)
Homo sapiens, Harmonizome dataset ENCODE Transcription Factor Targets

nuclear transcription factor Y, beta. The protein encoded by this gene is one subunit of a trimeric complex, forming a highly conserved transcription factor that binds with high specificity to CCAAT motifs in the promoter regions in a variety of genes. This gene product, subunit B, forms a tight dimer with the C subunit, a prerequisite for subunit A association. The resulting trimer binds to DNA with high specificity and affinity. Subunits B and C each contain a histone-like motif. Observation of the histone nature of these subunits is supported by two types of evidence; protein sequence alignments and experiments with mutants. [provided by RefSeq, Jul 2008] (NCBI Entrez Gene Database, 4801)

Link: http://www.ncbi.nlm.nih.gov/gene/4801
Set type: transcription factor
Association: target gene-transcription factor associations by binding of transcription factor near transcription start site of gene
Measurement: transcription factor DNA-binding by ChIP-seq

Genes, continued:
RALBP1, RALGAPA1, RALGAPA2, RALGDS, RALGPS1, RALGPS2, RALY, RAN, RANBP1, RANBP10, RANBP9, RANGAP1, RANGRF, RAP2A, RAP2B, RAP2C, RAPGEF3, RAPGEF5, RAPGEF6, RARS2, RASA2, RASA3, RASD2, RASGEF1B, RASGEF1C,
RASL11B, RASSF1, RASSF2, RASSF4, RASSF5, RASSF7, RAVER1, RB1CC1, RBBP4, RBBP6, RBBP7, RBFA, RBIS, RBL1, RBL2, RBM10, RBM12B, RBM12B-AS1, RBM14, RBM14-RBM4, RBM15, RBM15B, RBM18, RBM22, RBM23,
RBM25, RBM27, RBM28, RBM3, RBM39, RBM4, RBM42, RBM48, RBM4B, RBM5, RBM6, RBM7, RBM8A, RBMS3, RBMX, RBMX2, RBMXL1, RBMXL2, RBP1, RBP5, RBSN, RBX1, RC3H2, RCAN1, RCBTB2,
RCCD1, RCHY1, RCL1, RCN1, RCN2, RCN3, RCOR1, RCOR3, RDH11, RDH14, RDM1, REC114, REC8, RECK, RECQL, RECQL4, RECQL5, REEP3, REEP4, REEP5, REEP6, REG4, RELA, RELB, RELCH,
RELL1, REPS2, RER1, RERE, RESF1, RESP18, RETREG2, RETREG3, RETSAT, REV1, REV3L, REX1BD, REXO1, RFC3, RFESD, RFPL3, RFPL4B, RFT1, RFTN1, RFWD3, RFX1, RFX2, RFX5, RFX7, RFXANK,
RGL1, RGS14, RGS16, RGS19, RGS2, RGS5, RGS9, RGS9BP, RHBDD2, RHBDD3, RHEB, RHEBL1, RHNO1, RHOA, RHOB, RHOC, RHOF, RHOG, RHOH, RHOQ, RHOT1, RHPN1, RHPN1-AS1, RIC1, RIC8A,
RIC8B, RIDA, RIF1, RILPL2, RIMKLA, RIMOC1, RINT1, RIOK1, RIOK3, RIOX1, RIPK2, RITA1, RLF, RLIM, RLN1, RLN2, RLN3, RMDN1, RMDN3, RMI1, RMI2, RMND1, RMND5A, RMND5B, RNASE6,
RNASE9, RNASEH2B, RNASEH2C, RNASEL, RNASET2, RND1, RND3, RNF103, RNF103-CHMP3, RNF113A, RNF115, RNF121, RNF122, RNF125, RNF13, RNF138, RNF138P1, RNF139, RNF145, RNF151, RNF157, RNF166, RNF167, RNF168, RNF169,
RNF17, RNF181, RNF2, RNF20, RNF214, RNF217, RNF223, RNF25, RNF26, RNF31, RNF34, RNF4, RNF40, RNF43, RNF44, RNF5P1, RNF6, RNF7, RNF8, RNFT2, RNGTT, RNH1, RNMT, RNPEPL1, RNPS1,
RNU12, RNU4ATAC, RNU6ATAC, RO60, ROCK1P1, ROGDI, ROR1, RORB, RP2, RPA1, RPA2, RPAIN, RPAP2, RPE, RPF1, RPF2, RPGRIP1L, RPL10, RPL11, RPL12, RPL13, RPL13A, RPL13AP20, RPL13AP5, RPL14,
RPL18, RPL18A, RPL19, RPL22, RPL22L1, RPL23A, RPL24, RPL27, RPL27A, RPL28, RPL30, RPL32, RPL34, RPL35, RPL35A, RPL36AL, RPL4, RPL41, RPL7A, RPL7L1, RPL9, RPLP0, RPLP1, RPLP2, RPN1,
RPN2, RPP14, RPP30, RPP38, RPP38-DT, RPP40, RPRD1B, RPRD2, RPS11, RPS13, RPS16, RPS19, RPS19BP1, RPS2, RPS23, RPS24, RPS25, RPS26, RPS26P11, RPS27A, RPS27L, RPS29, RPS3A, RPS5, RPS6KA1,
RPS6KA3, RPS6KA5, RPS6KL1, RPS9, RPSA, RPSA2, RPUSD1, RPUSD2, RPUSD3, RPUSD4, RRAGB, RRAGC, RRAS, RRBP1, RRM1, RRM2, RRM2B, RRN3, RRN3P1, RRP15, RRP1B, RRP7BP, RRP8, RRP9, RSBN1,
RSBN1L, RSF1, RSL24D1, RSPH1, RSPH4A, RSPRY1, RSRC2, RSRP1, RSU1, RTBDN, RTCB, RTEL1, RTEL1-TNFRSF6B, RTF1, RTL10, RTL6, RTN3, RTN4, RTN4IP1, RTP4, RTRAF, RTTN, RUBCN, RUMY1, RUMY2,
RUMY4, RUNDC3A, RUNDC3B, RUNX1, RUNX1T1, RUNX3, RUSC1-AS1, RUSC2, RUVBL1, RUVBL2, RWDD1, RWDD2A, RWDD4, RXFP3, RXFP4, RYBP, RYR1, S100A1, S100A10, S100A2, S100A3, S100A4, S100A6, S100PBP, S1PR1,
SAC3D1, SACK1A, SACK1B, SACK1D, SACM1L, SAE1, SAGE1, SAMD1, SAMD13, SAMD14, SAMD3, SAMD4B, SAMD9, SAMHD1, SAMM50, SAMTOR, SANBR, SAP130, SAP18, SAP30BP, SAP30L, SAPCD2, SAR1A, SARAF, SARM1,
SARNP, SARS1, SARS2, SART3, SASH3, SASS6, SAT1, SAT2, SATL1, SAXO6, SAYSD1, SBDS, SBDSP1, SBF1, SBNO2, SC5D, SCAF1, SCAF11, SCAF4, SCAF8, SCAI, SCAMP1, SCAMP2, SCAMP3, SCAND1,
SCAND2P, SCAP, SCARB2, SCARNA12, SCARNA13, SCARNA17, SCARNA18, SCD, SCD5, SCFD1, SCFD2, SCLT1, SCLY, SCML1, SCN11A, SCN9A, SCNM1, SCO2, SCPEP1, SCRN2, SCRT1, SCUBE1, SCYL2, SCYL3, SDAD1,
SDC2, SDCBP2, SDCCAG8, SDE2, SDF2L1, SDF4, SDHAF1, SDHB, SDK1, SDR39U1, SEC11A, SEC11C, SEC14L4, SEC14L5, SEC16A, SEC22A, SEC22B, SEC22C, SEC23A, SEC23B, SEC23IP, SEC24A, SEC24C, SEC24D, SEC31A,
SEC61B, SEC61G, SEC63, SECISBP2, SEH1L, SEL1L, SELE, SELENOF, SELENOH, SELENOI, SELENOK, SELENOO, SELENOS, SELPLG, SEM1, SEMA3B, SEMA4A, SEMA4B, SEMA4D, SEMA4F, SEMA6C, SENP1, SENP2, SENP3, SENP3-EIF4A1,
SENP5, SEPHS1, SEPHS2, SEPSECS, SEPTIN10, SEPTIN11, SEPTIN2, SEPTIN5, SEPTIN6, SEPTIN7P2, SEPTIN7P9, SEPTIN9, SERBP1, SERF2, SERF2-C15ORF63, SERGEF, SERHL, SERINC3, SERP1, SERPINB11, SERPINB8, SERPINE1, SERPINH1, SERPINI1, SERTAD1,
SERTAD3, SESN1, SESN2, SESN3, SET, SETD1A, SETD1B, SETD2, SETD3, SETD5, SETD9, SETDB2, SETMAR, SETX, SEZ6L2, SF1, SF3A1, SF3A2, SF3B2, SF3B5, SFN, SFPQ, SFR1, SFRP1, SFRP2,
SFRP4, SFT2D2, SFT2D3, SFXN2, SFXN3, SFXN5, SGCE, SGMS1, SGO1, SGO2, SGPL1, SGPP2, SGSM3, SGTA, SH2B2, SH2B3, SH2D2A, SH2D3A, SH2D3C, SH2D5, SH3BGRL3, SH3D19, SH3GL1, SH3GL3, SH3GLB1,
SH3GLB2, SH3RF2, SH3RF3, SH3TC2, SHARPIN, SHB, SHBG, SHC1, SHC3, SHC4, SHCBP1, SHCBP1L, SHF, SHKBP1, SHLD2, SHMT1, SHMT2, SHOC2, SHPK, SHROOM2, SIAH2, SIDT2, SIGLEC10, SIGLEC6, SIGMAR1,
SIK1, SIK2, SIK3, SIKE1, SIL1, SIM1, SIN3A, SIPA1, SIPA1L3, SIRAL1, SIRAL2, SIRT1, SIRT2, SIRT5, SIVA1, SIX1, SIX2, SIX3, SIX4, SIX5, SKA2, SKAP2, SKIC3, SKIC8, SKIDA1,
SKP1, SKP2, SLAIN1, SLAIN2, SLAMF1, SLAMF7, SLBP, SLC10A3, SLC10A7, SLC11A2, SLC12A2, SLC12A4, SLC12A9, SLC13A4, SLC15A3, SLC15A4, SLC16A1, SLC16A13, SLC16A6, SLC17A5, SLC17A9, SLC19A2, SLC1A1, SLC1A4, SLC1A5,
SLC20A1, SLC22A4, SLC23A2, SLC25A1, SLC25A10, SLC25A11, SLC25A12, SLC25A13, SLC25A17, SLC25A19, SLC25A23, SLC25A25, SLC25A27, SLC25A28, SLC25A29, SLC25A3, SLC25A30, SLC25A32, SLC25A33, SLC25A35, SLC25A36, SLC25A37, SLC25A38, SLC25A4, SLC25A40,
SLC25A42, SLC25A44, SLC25A45, SLC25A46, SLC25A5, SLC25A5-AS1, SLC25A51, SLC25A6, SLC26A2, SLC26A5, SLC26A6, SLC26A9, SLC27A1, SLC28A2, SLC29A1, SLC2A1, SLC2A11, SLC2A12, SLC2A2, SLC2A4, SLC2A5, SLC2A6, SLC2A8, SLC30A1, SLC30A5,
SLC30A6, SLC30A7, SLC30A8, SLC30A9, SLC31A1, SLC33A1, SLC35A2, SLC35A4, SLC35A5, SLC35B1, SLC35B3, SLC35B4, SLC35C1, SLC35D3, SLC35D4, SLC35E1, SLC35E3, SLC35F2, SLC35F6, SLC35G2, SLC35H1, SLC38A1, SLC38A10, SLC38A12, SLC38A6,
SLC39A1, SLC39A12, SLC39A14, SLC39A3, SLC39A4, SLC39A6, SLC39A8, SLC39A9, SLC41A1, SLC43A2, SLC44A2, SLC45A4, SLC46A3, SLC49A4, SLC4A1AP, SLC4A2, SLC4A8, SLC52A2, SLC52A3, SLC60A2, SLC61A1, SLC66A1, SLC66A2, SLC67A1-AS, SLC68A1,
SLC6A1, SLC6A6, SLC71A2, SLC75A1, SLC7A1, SLC7A11, SLC7A2, SLC7A5, SLC7A5P1, SLC7A5P2, SLC7A6, SLC7A6OS, SLC7A8, SLC9A3, SLC9A5, SLC9A8, SLC9A9, SLC9B1, SLC9B2, SLC9C1, SLC9C2, SLC9D1, SLCO4A1, SLCO4C1, SLCO5A1,
SLEAR, SLF1, SLF2, SLFN11, SLFN12, SLFN13, SLFN5, SLMO2-ATP5E, SLX4IP, SMAD2, SMAD3, SMAD6, SMAP2, SMARCA2, SMARCA5, SMARCAD1, SMARCC2, SMARCD2, SMARCE1, SMC3, SMC6, SMCHD1, SMCR8, SMDT1, SMG1,
SMG5, SMG7, SMG7-AS1, SMG9, SMIM11, SMIM12, SMIM14, SMIM15, SMIM26, SMIM29, SMIM45, SMIM7, SMNDC1, SMOC1, SMPD3, SMR3B, SMS, SMTN, SMU1, SMYD2, SMYD4, SNAI1, SNAI2, SNAI3, SNAP23,
SNAPC1, SNAPC2, SNAPC3, SNAPC5, SNAR-C3, SNAR-F, SNAR-G1, SNAR-G2, SNAR-H, SNAR-I, SND1, SNHG10, SNHG15, SNHG29, SNHG5, SNHG7, SNHG9, SNN, SNORA14B, SNORA17A, SNORA26, SNORA3A, SNORA50C, SNORA52, SNORA57,
SNORA6, SNORA64, SNORA70, SNORA71D, SNORA78, SNORA7A, SNORA80B, SNORA84, SNORA9, SNORD104, SNORD105B, SNORD110, SNORD111B, SNORD114-17, SNORD114-18, SNORD114-19, SNORD114-20, SNORD114-21, SNORD114-3, SNORD114-4, SNORD114-5, SNORD115-44, SNORD12, SNORD12B, SNORD12C,
SNORD18A, SNORD2, SNORD35B, SNORD36A, SNORD36C, SNORD42B, SNORD44, SNORD45A, SNORD45C, SNORD47, SNORD49A, SNORD49B, SNORD50A, SNORD50B, SNORD59A, SNORD59B, SNORD60, SNORD61, SNORD68, SNORD74, SNORD75, SNORD76, SNORD77, SNORD78, SNORD79,
SNORD80, SNORD81, SNORD89, SNPH, SNRNP25, SNRNP40, SNRNP48, SNRPA, SNRPA1, SNRPB, SNRPC, SNRPD2, SNRPD3, SNRPF, SNRPG, SNTB2, SNUPN, SNX1, SNX11, SNX13, SNX14, SNX16, SNX17, SNX18, SNX19,
SNX2, SNX20, SNX29, SNX3, SNX30, SNX32, SNX4, SNX5, SNX7, SNX8, SNX9, SOAT1, SOCS4, SOCS5, SOCS7, SOD1, SON, SORBS1, SORBS2, SORT1, SOST, SOWAHC, SOX12, SOX2, SOX4,
SOX9, SP1, SP140, SP2, SP3, SP4, SP5, SP8, SP9, SPA17, SPACA5, SPAG1, SPAG16, SPAG17, SPAG4, SPAG5, SPAG5-AS1, SPAG7, SPAG8, SPAG9, SPAM1, SPATA12, SPATA16, SPATA18, SPATA24,
SPATA2L, SPATA4, SPATC1L, SPATS2, SPC24, SPC25, SPCS1, SPCS2, SPCS3, SPDL1, SPDYA, SPDYC, SPESP1, SPHK1, SPHK2, SPICE1, SPIDR, SPIN1, SPIN2B, SPIN3, SPINDOC, SPINK8, SPMAP2, SPN, SPNS1,
SPNS2, SPOCD1, SPOP, SPOUT1, SPPL2B, SPPL3, SPRED1, SPRED2, SPRING1, SPRY2, SPRY4, SPRYD3, SPRYD4, SPRYD7, SPSB3, SPTBN4, SPTLC1, SPTLC2, SPTLC3, SPTSSA, SPTY2D1, SQLE, SRBD1, SREBF2, SRF,
SRGAP1, SRGAP3, SRGN, SRM, SRP14, SRP19, SRP54, SRP72, SRP9, SRPRA, SRRD, SRRM1, SRRM2, SRSF1, SRSF10, SRSF11, SRSF2, SRSF3, SRSF4, SRSF5, SRSF6, SRSF7, SRSF8, SS18, SS18L2,
SSB, SSBP2, SSBP3, SSH2, SSR1, SSR3, SSR4, SSU72, SSX1, SSX2IP, SSX3, SSX5, SSX6P, SSX7, SSX8P, ST20, ST20-AS1, ST20-MTHFS, ST3GAL1, ST3GAL3, ST3GAL5, ST6GAL1, ST6GALNAC3, ST6GALNAC4, ST7,
ST7-AS1, ST7L, ST8SIA4, ST8SIA6, STAC3, STAG1, STAG2, STAG3, STAG3L3, STAG3L4, STAM, STAMBP, STAMBPL1, STARD3NL, STARD4, STARD5, STARD7, STARD8, STARD9, STAT1, STAT2, STAT3, STAT4, STAT5A, STAT6,
STAU1, STC1, STC2, STEAP3, STIL, STIM1, STIM2, STIMATE, STIMATE-MUSTN1, STING1, STIP1, STK10, STK11, STK11IP, STK16, STK17B, STK3, STK33, STK35, STK36, STK38L, STK4, STK40, STKLD1, STMN1,
STMN4, STN1, STOM, STOML1, STOML2, STON1, STON1-GTF2A1L, STPG1, STRA13, STRA8, STRADA, STRAP, STRBP, STRIP2, STRN, STRN3, STT3A, STT3B, STX10, STX12, STX3, STX4, STX5, STX6, STX7,
STXBP1, STXBP3, STXBP4, STXBP5, STXBP5L, STYX, SUB1, SUCLG1, SUCLG2, SUCO, SUFU, SUGP1, SUGP2, SUGT1P3, SULF1, SULT1A1, SULT6B1, SUMO2, SUMO3, SUN1, SUN2, SUN5, SUOX, SUPT20H, SUPT5H,
SUPT7L, SUPV3L1, SURF4, SURF6, SUSD1, SUSD4, SUV39H1, SUV39H2, SUZ12, SVIP, SVOP, SVOPL, SWI5, SWSAP1, SWT1, SYAP1, SYCP2, SYDE2, SYF2, SYK, SYMPK, SYN1, SYN3, SYNCRIP, SYNE3,
SYNGAP1, SYNGR2, SYNGR4, SYNJ1, SYNM, SYNRG, SYPL1, SYT1, SYT10, SYVN1, SZRD1, SZT2, TAAR3P, TACC3, TACR1, TADA1, TADA2B, TADA3, TAF1, TAF10, TAF15, TAF1A, TAF1B, TAF1D, TAF4,
TAF4B, TAF5, TAF5L, TAF6, TAF6L, TAF8, TAF9, TAFA4, TAFAZZIN, TAGAP, TAGLN2, TAL1, TALDO1, TAMALIN, TANC1, TANGO2, TAOK2, TAOK3, TAPBPL, TARBP1, TARBP2, TARS1, TARS2, TAS2R9, TASL,
TASOR, TASOR2, TASP1, TATDN2, TAX1BP3, TBC1D1, TBC1D10A, TBC1D10B, TBC1D12, TBC1D16, TBC1D17, TBC1D2, TBC1D22B, TBC1D23, TBC1D25, TBC1D31, TBC1D5, TBC1D7, TBC1D9, TBCA, TBCB, TBCC, TBCCD1, TBCE, TBCEL,
TBCK, TBL1X, TBL2, TBP, TBPL1, TBR1, TBX18, TBX19, TBX2, TBX3, TBX6, TBXT, TCAF1, TCAIM, TCEAL1, TCEANC, TCEANC2, TCERG1, TCF15, TCF25, TCF3, TCF7, TCFL5, TCOF1, TCP1,
TCP11L1, TCTA, TCTN2, TCTN3, TDG, TDP1, TDP2, TDRD3, TDRD9, TDRG1, TDRKH, TEAD2, TEC, TECPR1, TECR, TEDC1, TEDC2, TEF, TEKT3, TELO2, TEN1, TEN1-CDK3, TENT4A, TENT5A, TENT5B,
TENT5C, TEPSIN, TERB2, TERC, TERF1, TES, TESK1, TESK2, TEX11, TEX2, TEX264, TEX41, TEX47, TFB1M, TFB2M, TFCP2, TFDP1, TFDP2, TFE3, TFG, TFPT, TGDS, TGFA, TGFB1I1, TGFB3,
TGFBR1, THADA, THAP1, THAP11, THAP2, THAP3, THAP4, THAP5, THAP6, THAP8, THAP9, THBS1, THEM4, THEM6, THG1L, THNSL1, THOC1, THOC2, THOC6, THOP1, THPO, THRAP3, THSD1, THSD1P1, THUMPD3,
THY1, TIA1, TIAL1, TIAM1, TICRR, TIFA, TIGAR, TIGD1, TIGD3, TIGD6, TIGD7, TIMM10, TIMM10B, TIMM17A, TIMM17B, TIMM21, TIMM44, TIMM50, TIMM9, TIMMDC1, TINF2, TIPARP, TIPARP-AS1, TIPE1, TIPIN,
TJAP1, TK1, TKFC, TKTL2, TLCD1, TLCD2, TLCD3A, TLE1, TLE3, TLE4, TLE6, TLL2, TLN1, TLNRD1, TLR1, TLR4, TLX3, TM2D1, TM2D2, TM4SF1, TM7SF2, TM9SF1, TM9SF3, TM9SF4, TMA16,
TMA7, TMBIM1, TMBIM4, TMBIM6, TMCC2, TMCO1, TMCO4, TMCO6, TMED1, TMED10, TMED2, TMED5, TMED7, TMED7-TICAM2, TMED9, TMEFF2, TMEM101, TMEM102, TMEM106C, TMEM108, TMEM116, TMEM120A, TMEM126A, TMEM126B, TMEM128,
TMEM129, TMEM131, TMEM131L, TMEM132A, TMEM135, TMEM138, TMEM139, TMEM141, TMEM143, TMEM144, TMEM14B, TMEM14C, TMEM154, TMEM160, TMEM161A, TMEM165, TMEM167A, TMEM167B, TMEM168, TMEM170A, TMEM170B, TMEM179B, TMEM18, TMEM183A, TMEM183BP,
TMEM184C, TMEM185B, TMEM186, TMEM192, TMEM198, TMEM198B, TMEM201, TMEM205, TMEM208, TMEM214, TMEM216, TMEM217, TMEM222, TMEM230, TMEM231, TMEM232, TMEM234, TMEM238, TMEM243, TMEM245, TMEM248, TMEM250, TMEM256, TMEM256-PLSCR3, TMEM259,
TMEM263, TMEM267, TMEM277P, TMEM33, TMEM35B, TMEM38A, TMEM39A, TMEM39B, TMEM41B, TMEM42, TMEM45A, TMEM45B, TMEM50B, TMEM51, TMEM51-AS1, TMEM52, TMEM53, TMEM59, TMEM60, TMEM62, TMEM67, TMEM69, TMEM70, TMEM72-AS1, TMEM79,
TMEM86A, TMEM87A, TMEM8B, TMEM9, TMEM91, TMEM94, TMEM97, TMEM98, TMEM9B, TMF1, TMPO, TMPPE, TMPRSS3, TMSB10, TMSB15A, TMSB15B, TMSB4X, TMT1A, TMTC3, TMTC4, TMUB1, TMUB2, TMX2, TMX2-CTNND1, TMX4,
TNFAIP1, TNFAIP3, TNFAIP8, TNFRSF10A, TNFRSF10A-DT, TNFRSF10B, TNFRSF10D, TNFRSF13B, TNFRSF14, TNFRSF8, TNFSF10, TNFSF13B, TNIK, TNIP1, TNKS, TNKS2, TNNC1, TNNI3, TNPO1, TNPO2, TNRC18, TNRC6B, TOB1, TOB2, TOE1,
TOGARAM1, TOLLIP, TOM1, TOM1L2, TOMM20, TOMM34, TOMM40, TOMM40L, TOMM5, TOMM6, TOMM7, TOMM70, TOP1, TOP2A, TOP2B, TOP3A, TOP6BL, TOPBP1, TOPORS, TOR1AIP1, TOR2A, TOR3A, TOR4A, TOX3, TOX4,
TP53, TP53BP1, TP53I13, TP53I3, TP53INP1, TP53INP2, TP53RK, TP53TG1, TP63, TPCN1, TPCN2, TPD52, TPD52L2, TPGS1, TPGS2, TPK1, TPMT, TPP1, TPP2, TPPP, TPR, TPRA1, TPRG1L, TPRKB, TPRN,
TPSAB1, TPST1, TPT1, TPX2, TRA2A, TRA2B, TRADD, TRAF1, TRAF2, TRAF3IP2, TRAF3IP2-AS1, TRAF7, TRAFD1, TRAIP, TRAM1, TRAPPC1, TRAPPC11, TRAPPC12, TRAPPC13, TRAPPC14, TRAPPC2B, TRAPPC3, TRAPPC3L, TRAPPC4, TRAPPC6A,
TRAPPC6B, TRAPPC8, TRAPPC9, TRERF1, TREX1, TRIB1, TRIB2, TRIM11, TRIM13, TRIM23, TRIM24, TRIM25, TRIM32, TRIM35, TRIM37, TRIM38, TRIM4, TRIM44, TRIM45, TRIM5, TRIM59, TRIM61, TRIM63, TRIM68, TRIM8,
TRIM9, TRIO, TRIOBP, TRIP10, TRIP11, TRIP12, TRIP4, TRIQK, TRIR, TRMO, TRMT1, TRMT10A, TRMT10B, TRMT10C, TRMT112, TRMT13, TRMT1L, TRMT2A, TRMT2B, TRMT5, TRMT6, TRMT61A, TRMT61B, TRNP1, TRNT1,
TROAP, TRPM7, TRPT1, TRPV3, TSACC, TSC1, TSC22D1, TSC22D4, TSEN34, TSKU, TSLIG1, TSLIG2, TSLIG3A, TSLIG3C, TSN, TSNARE1, TSNAXIP1, TSPAN13, TSPAN15, TSPAN19, TSPAN3, TSPAN31, TSPAN33, TSPAN5, TSPEAR-AS2,
TSPOAP1, TSPYL1, TSPYL2, TSR2, TSR3, TSSC4, TST, TSTD2, TTBK2, TTC1, TTC12, TTC13, TTC14, TTC16, TTC19, TTC21B, TTC23, TTC24, TTC27, TTC28-AS1, TTC29, TTC3, TTC32, TTC33, TTC41P,
TTC9C, TTF2, TTI1, TTI2, TTK, TTLL11, TTLL13, TTLL5, TTLL6, TTYH3, TUBA1A, TUBA1B, TUBA1C, TUBA3C, TUBA3D, TUBA3E, TUBA4A, TUBA4B, TUBB3, TUBB4B, TUBB6, TUBG1, TUBGCP6, TUFM, TUFT1,
TUG1, TULP2, TULP3, TUSC2, TUSC3, TUT1, TUT7, TWF1, TWF2, TXLNA, TXLNG, TXN, TXN2, TXNDC11, TXNDC16, TXNDC17, TXNDC9, TXNIP, TXNL1, TXNL4A, TXNL4B, TYK2, TYMP, TYMS, TYMSOS,
TYSND1, TYW1, TYW1B, TYW5, U2AF1, U2AF1L4, U2SURP, UACA, UAP1, UBA1, UBA52, UBA6, UBAC1, UBAC2, UBAC2-AS1, UBALD1, UBALD2, UBAP1, UBAP2, UBAP2L, UBASH3A, UBB, UBC, UBE2B, UBE2C,
UBE2D2, UBE2D3, UBE2E1, UBE2E3, UBE2F, UBE2F-SCLY, UBE2G1, UBE2I, UBE2J1, UBE2K, UBE2L3, UBE2Q1, UBE2R2, UBE2S, UBE2T, UBE2U, UBE2W, UBE3A, UBE3D, UBE4A, UBE4B, UBFD1, UBL5, UBL7, UBLCP1,
UBN1, UBOX5, UBP1, UBQLN1, UBR3, UBR4, UBR5, UBR7, UBTD1, UBTD2, UBTF, UBXN4, UBXN6, UBXN7, UCHL3, UCHL5, UCK2, UCKL1, UCP2, UFD1, UFL1, UFM1, UFSP2, UGCG, UGDH,
UGGT1, UGGT2, UGP2, UGT1A1, UHMK1, UHRF1, UHRF2, ULBP2, ULBP3, ULK1, ULK3, ULK4, UMODL1, UNC13B, UNC45A, UNC79, UNC93B1, UNCX, UNG, UPB1, UPF2, UPF3B, UPK1B, UPP1, UPRT,
UQCC1, UQCC3, UQCC5, UQCC6, UQCR10, UQCR11, UQCRB, UQCRC2, UQCRQ, URB2, URI1, URM1, UROD, UROS, USB1, USF1, USF3, USO1, USP1, USP11, USP12, USP13, USP14, USP15, USP16,
USP2, USP20, USP21, USP22, USP28, USP3, USP32, USP35, USP36, USP37, USP38, USP39, USP42, USP43, USP47, USP48, USP49, USP5, USP7, USP8, USP9X, USPL1, UTP11, UTP15, UTP18,
UTP23, UTP6, UTS2B, UVRAG, UVSSA, UXT, VAC14, VAMP1, VAMP2, VAPA, VASH2, VASN, VASP, VAV1, VAX2, VBP1, VCF1, VCL, VCP, VCPIP1, VDAC3, VEZT, VGF, VILL, VIM,
VIPAS39, VIPR1, VIRMA, VKORC1, VKORC1L1, VLDLR, VMA12, VMA21, VMA22, VMAC, VMP1, VNN1, VPS11, VPS18, VPS26A, VPS26B, VPS26C, VPS29, VPS35, VPS37A, VPS37C, VPS45, VPS4B, VPS50, VPS53,
VRK1, VRK3, VSTM2L, VSX2, VTA1, VTN, VTRNA1-3, VWA3B, VWA5B1, WAPL, WARS1, WARS2, WASF1, WASF2, WASF3, WASHC2C, WASHC3, WASHC4, WASHC5, WASL, WBP1, WBP11, WBP1L, WBP2, WDCP,
WDFY2, WDFY4, WDHD1, WDPCP, WDR1, WDR11, WDR17, WDR18, WDR19, WDR24, WDR25, WDR26, WDR3, WDR31, WDR35, WDR36, WDR37, WDR4, WDR41, WDR43, WDR44, WDR45, WDR47, WDR48, WDR5,
WDR53, WDR55, WDR59, WDR5B, WDR6, WDR62, WDR64, WDR7, WDR70, WDR74, WDR75, WDR76, WDR77, WDR81, WDR83, WDR86, WDR87, WDR89, WDR91, WDTC1, WEE1, WFS1, WHAMM, WHRN, WIPI1,
WLS, WNK1, WNT3, WNT5A, WNT5B, WNT6, WRAP53, WRAP73, WRN, WRNIP1, WSB1, WTAP, WWOX, WWP1, XAB2, XBP1, XIAP, XIRP1, XIST, XKR6, XKR9, XPA, XPC, XPNPEP1, XPO1,
XPO4, XPO5, XPO6, XPO7, XRCC1, XRCC3, XRCC4, XRCC6, XRN1, XRN2, XRRA1, XXYLT1, YAE1, YAF2, YARS1, YBEY, YBX1, YBX2, YBX3, YEATS4, YES1, YIF1A, YIF1B, YIPF3, YIPF4,
YIPF5, YIPF6, YJEFN3, YJU2, YJU2B, YME1L1, YOD1, YPEL1, YPEL2, YPEL3, YPEL5, YWHAB, YWHAQ, YWHAZ, YY1, YY1AP1, ZBED5, ZBED8, ZBP1, ZBTB1, ZBTB10, ZBTB11, ZBTB14, ZBTB2, ZBTB20,
ZBTB21, ZBTB25, ZBTB26, ZBTB3, ZBTB32, ZBTB33, ZBTB35, ZBTB37, ZBTB4, ZBTB40, ZBTB41, ZBTB43, ZBTB47, ZBTB48, ZBTB49, ZBTB5, ZBTB7A, ZBTB7B, ZBTB8B, ZC2HC1A, ZC3H10, ZC3H12A, ZC3H12D, ZC3H13, ZC3H15,
ZC3H3, ZC3H6, ZC3H7A, ZC3H8, ZCCHC12, ZCCHC14, ZCCHC17, ZCCHC18, ZCCHC2, ZCCHC24, ZCCHC3, ZCCHC7, ZCCHC8, ZCWPW1, ZDHHC12, ZDHHC13, ZDHHC16, ZDHHC24, ZDHHC3, ZDHHC5, ZDHHC8, ZDHHC9, ZEB2, ZEB2-AS1, ZFAND1,
ZFAND2A, ZFAND3, ZFAND4, ZFAND5, ZFAND6, ZFAS1, ZFC3H1, ZFP3, ZFP36L1, ZFP36L2, ZFP69, ZFP91, ZFP91-CNTF, ZFPL1, ZFPM1, ZFX, ZFYVE21, ZFYVE26, ZFYVE28, ZGRF1, ZHX1, ZHX1-C8orf76, ZHX2, ZIC5, ZIK1,
ZKSCAN5, ZMAT1, ZMAT2, ZMAT4, ZMAT5, ZMIZ1, ZMYM1, ZMYM2, ZMYM3, ZMYM4, ZMYM5, ZMYND12, ZMYND19, ZMYND8, ZNF100, ZNF101, ZNF107, ZNF112, ZNF124, ZNF132, ZNF133, ZNF136, ZNF138, ZNF14, ZNF141,
ZNF143, ZNF146, ZNF165, ZNF169, ZNF17, ZNF174, ZNF175, ZNF18, ZNF182, ZNF184, ZNF189, ZNF195, ZNF2, ZNF20, ZNF200, ZNF204P, ZNF207, ZNF208, ZNF211, ZNF213, ZNF214, ZNF215, ZNF219, ZNF223, ZNF224,
ZNF225, ZNF226, ZNF23, ZNF234, ZNF239, ZNF25, ZNF253, ZNF254, ZNF256, ZNF257, ZNF263, ZNF264, ZNF267, ZNF271P, ZNF273, ZNF274, ZNF277, ZNF280A, ZNF280B, ZNF281, ZNF282, ZNF284, ZNF287, ZNF292, ZNF296,
ZNF3, ZNF300, ZNF302, ZNF304, ZNF318, ZNF319, ZNF322, ZNF324, ZNF324B, ZNF326, ZNF331, ZNF33A, ZNF33B, ZNF341, ZNF343, ZNF354B, ZNF362, ZNF367, ZNF384, ZNF391, ZNF394, ZNF397, ZNF398, ZNF41, ZNF410,
ZNF416, ZNF417, ZNF418, ZNF419, ZNF425, ZNF428, ZNF429, ZNF43, ZNF430, ZNF431, ZNF433, ZNF436, ZNF436-AS1, ZNF44, ZNF440, ZNF441, ZNF442, ZNF443, ZNF444, ZNF445, ZNF446, ZNF449, ZNF451, ZNF460, ZNF467,
ZNF473, ZNF48, ZNF486, ZNF490, ZNF491, ZNF493, ZNF496, ZNF500, ZNF501, ZNF503, ZNF503-AS2, ZNF506, ZNF512, ZNF513, ZNF518A, ZNF519, ZNF524, ZNF526, ZNF528, ZNF530, ZNF543, ZNF544, ZNF547, ZNF548, ZNF549,
ZNF551, ZNF552, ZNF555, ZNF556, ZNF559, ZNF559-ZNF177, ZNF561, ZNF563, ZNF564, ZNF565, ZNF567, ZNF568, ZNF57, ZNF574, ZNF575, ZNF576, ZNF580, ZNF582, ZNF584, ZNF586, ZNF587, ZNF589, ZNF593, ZNF594, ZNF595,
ZNF597, ZNF599, ZNF607, ZNF610, ZNF611, ZNF613, ZNF622, ZNF624, ZNF625, ZNF625-ZNF20, ZNF626, ZNF627, ZNF628, ZNF630, ZNF639, ZNF644, ZNF646, ZNF649, ZNF652, ZNF653, ZNF655, ZNF660, ZNF668, ZNF669, ZNF670,
ZNF670-ZNF695, ZNF671, ZNF674, ZNF675, ZNF678, ZNF680, ZNF681, ZNF682, ZNF684, ZNF687, ZNF688, ZNF689, ZNF69, ZNF691, ZNF695, ZNF697, ZNF70, ZNF700, ZNF703, ZNF706, ZNF708, ZNF709, ZNF714, ZNF717, ZNF718,
ZNF724, ZNF726, ZNF727, ZNF729, ZNF736, ZNF737, ZNF738, ZNF740, ZNF749, ZNF750, ZNF75A, ZNF76, ZNF763, ZNF766, ZNF768, ZNF77, ZNF771, ZNF772, ZNF773, ZNF774, ZNF775, ZNF776, ZNF780A, ZNF785, ZNF787,
ZNF788P, ZNF789, ZNF79, ZNF791, ZNF793, ZNF799, ZNF8, ZNF80, ZNF800, ZNF805, ZNF814, ZNF815P, ZNF816, ZNF816-ZNF321P, ZNF823, ZNF826P, ZNF829, ZNF830, ZNF833P, ZNF837, ZNF844, ZNF85, ZNF850, ZNF862, ZNF875,
ZNF876P, ZNF878, ZNF880, ZNF90, ZNF91, ZNF92, ZNF93, ZNF99, ZNFX1, ZNHIT1, ZNHIT3, ZNHIT6, ZNRD2, ZNRF2, ZPLD1, ZPR1, ZRANB3, ZRSR2, ZSCAN16, ZSCAN2, ZSCAN20, ZSCAN22, ZSCAN23, ZSCAN30, ZSCAN31,
ZSCAN32, ZSWIM1, ZSWIM3, ZSWIM4, ZSWIM6, ZSWIM7, ZSWIM8, ZW10, ZWILCH, ZWINT, ZYX, ZZEF1
